methionine-tRNA ligase activity
Candidozyma auris, Gene Ontology annotations

Catalysis of the reaction: ATP + L-methionine + tRNA(Met) = AMP + diphosphate + L-methionyl-tRNA(Met).

Identifier: GO:0004825
Synonyms: methionyl-tRNA synthetase activity
Parent terms: is a aminoacyl-tRNA ligase activity
Aspect: molecular function
Evidence codes: IEA electronic annotation

Genes annotated directly (2):
- CJI97_004359: enables, IEA
- CJI97_004463: enables, IEA
